sec31a
Homo sapiens, Harmonizome dataset GeneRIF Biological Term Annotations

SEC31 homolog A (S. cerevisiae). The protein encoded by this gene is similar to yeast Sec31 protein. Yeast Sec31 protein is known to be a component of the COPII protein complex which is responsible for vesicle budding from endoplasmic reticulum (ER). This protein was found to colocalize with SEC13, one of the other components of COPII , in the subcellular structures corresponding to the vesicle transport function. An immunodepletion experiment confirmed that this protein is required for ER-Golgi transport. Alternative splicing results in multiple transcript variants encoding different isoforms. [provided by RefSeq, Jul 2008] (NCBI Entrez Gene Database, 22872)

Set type: biological term
Association: gene-biological term associations from literature-supported statements describing functions of genes
Measurement: association by literature curation

Genes (3):
- SEC31A (SEC31 homolog A, COPII component)
- PDCD6 (programmed cell death 6)
- ALG2 (ALG2 alpha-1,3/1,6-mannosyltransferase)
